ANGIOTENSIN II
Homo sapiens, Probes & Drugs

Targets (3):
- ACE2 (angiotensin converting enzyme 2): biochemical pActivity 6.32
- AGTR2 (angiotensin II receptor type 2): biochemical pActivity 9.51
- AGTR1 (angiotensin II receptor type 1): biochemical pActivity 9.68
